Organism: Caenorhabditis elegans
Source: Alliance of Genome Resources curated wild-type expression
Further genes annotated only to more specific terms: 525

Genes expressed here (104):
- agr-1 (Agrin): (Nematoda Life Stage, in situ reporter) PMID:17710131
- akt-1 (Serine/threonine-protein kinase akt-1): (Nematoda Life Stage, in situ reporter) PMID:9716402
- akt-2 (Serine/threonine-protein kinase akt-2): (Nematoda Life Stage, in situ reporter) PMID:9716402
- apb-3 (AP-3 complex subunit beta): (Nematoda Life Stage, in situ reporter) PMID:30104385
- bicd-1 (Protein bicaudal D homolog): (Nematoda Life Stage, in situ reporter) PMID:24098140
- blos-1 (Biogenesis of lysosome-related organelles complex 1 subunit 1): (Nematoda Life Stage, in situ reporter) PMID:18284693
- calu-2 (EF-hand domain-containing protein): (Nematoda Life Stage, in situ reporter) PMID:18284693
- ccdc-149 (Coiled-coil domain-containing protein 149): (Nematoda Life Stage, in situ reporter) PMID:27930654
- ceh-13 (Homeobox protein ceh-13): (adult Ce, expression assay) PMID:35226663
- cgh-1 (ATP-dependent RNA helicase cgh-1): (Nematoda Life Stage, in situ reporter) PMID:31983639
- ckr-1 (G-protein coupled receptors family 1 profile domain-containing protein): (Nematoda Life Stage, in situ reporter) PMID:35139370
- cpx-1 (Putative complexin-1): (Nematoda Life Stage, in situ reporter) PMID:21215634
- D2007.2 (MSP domain-containing protein;Major sperm protein): (Nematoda Life Stage, in situ reporter) PMID:34549172
- daf-28 (uncharacterized protein): (Nematoda Life Stage, in situ reporter) PMID:23539137
- dcap-1 (mRNA-decapping enzyme 1): (Nematoda Life Stage, in situ reporter) PMID:31983639
- del-1 (Amiloride-sensitive sodium channel subunit alpha;Degenerin del-1): (Nematoda Life Stage, in situ reporter) PMID:31735664
- dmsr-2 (G-protein coupled receptors family 1 profile domain-containing protein): (Nematoda Life Stage, in situ reporter) PMID:34549172
- dpy-18 (Prolyl 4-hydroxylase subunit alpha-1): (comma embryo Ce, in situ reporter) PMID:25471573; (3-fold embryo Ce, in situ reporter) PMID:25471573; 4 more
- drn-1 (GTP-binding protein drn-1): (Nematoda Life Stage, in situ reporter) PMID:34549172
- dyn-1 (Dynamin): (Nematoda Life Stage, in situ reporter) PMID:9294229
- eel-1 (HECT-type E3 ubiquitin transferase): (Nematoda Life Stage, in situ reporter) PMID:28445732
- egl-36 (Potassium voltage-gated channel protein egl-36): (Nematoda Life Stage, in situ reporter) PMID:9247272
- exos-7 (Ribosomal RNA-processing protein 42): (Nematoda Life Stage, in situ reporter) PMID:11301195
- F21D12.3 (Amino acid transporter transmembrane domain-containing protein): (Nematoda Life Stage, in situ reporter) PMID:28108553
- F32D8.15 (Anti-sigma factor): (Nematoda Life Stage, in situ reporter) PMID:18284693
- fntb-1 (Protein farnesyltransferase subunit beta): (Nematoda Life Stage, in situ reporter) PMID:27300162
- gar-3 (Muscarinic acetylcholine receptor gar-3): (Nematoda Life Stage, in situ reporter) PMID:23986249
- gei-17 (E3 SUMO-protein ligase gei-17): (larva Ce, in situ reporter) PMID:30104385; (3-fold embryo Ce, in situ reporter) PMID:30104385; 2 more
- glb-33 (G-protein coupled receptors family 1 profile domain-containing protein): (Nematoda Life Stage, in situ reporter) PMID:25666609
- golg-2 (Golgin subfamily A conserved domain-containing protein): (Nematoda Life Stage, in situ reporter) PMID:24098140
- gon-1 (A disintegrin and metalloproteinase with thrombospondin motifs gon-1;Peptidase M12B domain-containing protein): (adult Ce, in situ reporter) PMID:26218657
- grld-1 (RRM domain-containing protein): (Nematoda Life Stage, in situ reporter) PMID:21037582
- hda-4 (Histone deacetylase 4): (Nematoda Life Stage, in situ reporter) PMID:12054517
- hlh-3 (Helix-loop-helix protein 3): (Nematoda Life Stage, in situ reporter) PMID:18586090
- hpk-1 (Homeodomain-interacting protein kinase 1): (L3 larva Ce, in situ reporter) PMID:29036198
- hrpu-2 (RRM domain-containing protein): (Nematoda Life Stage, in situ reporter) PMID:29217678
- hyl-1 (Ceramide synthase hyl-1;TLC domain-containing protein): (Nematoda Life Stage, in situ reporter) PMID:23223309
- ida-1 (Receptor-type tyrosine-protein phosphatase-like ida-1): (Nematoda Life Stage, in situ reporter) PMID:11086294
- ins-1 (Insulin-like peptide INSL5): (Nematoda Life Stage, in situ reporter) PMID:23539137
- ins-10 (INSulin related): (Nematoda Life Stage, in situ reporter) PMID:23539137
- ins-11 (B-chain-like peptide): (Nematoda Life Stage, in situ reporter) PMID:23539137
- ins-12 (INSulin related): (Nematoda Life Stage, in situ reporter) PMID:23539137
- ins-13 (INSulin related): (Nematoda Life Stage, in situ reporter) PMID:23539137
- ins-14 (INSulin related): (Nematoda Life Stage, in situ reporter) PMID:23539137
- ins-15 (INSulin related): (Nematoda Life Stage, in situ reporter) PMID:23539137
- ins-16 (INSulin related): (Nematoda Life Stage, in situ reporter) PMID:23539137
- ins-17 (Insulin-like peptide 17): (Nematoda Life Stage, in situ reporter) PMID:23539137
- ins-25 (INSulin related): (Nematoda Life Stage, in situ reporter) PMID:23539137
- ins-26 (INSulin related): (Nematoda Life Stage, in situ reporter) PMID:23539137
- ins-28 (INSulin related): (Nematoda Life Stage, in situ reporter) PMID:23539137
- ins-3 (putative insulin-like peptide beta-type 3): (Nematoda Life Stage, in situ reporter) PMID:23539137
- ins-35 (INSulin related): (Nematoda Life Stage, in situ reporter) PMID:23539137
- ins-36 (INSulin related): (Nematoda Life Stage, in situ reporter) PMID:23539137
- ins-38 (pseudo): (Nematoda Life Stage, in situ reporter) PMID:23539137
- ins-4 (putative insulin-like peptide beta-type 1): (Nematoda Life Stage, in situ reporter) PMID:23539137
- ins-5 (Putative insulin-like peptide beta-type 6): (Nematoda Life Stage, in situ reporter) PMID:23539137
- ins-7 (Insulin-like peptide 7;putative insulin-like peptide beta-type 4): (Nematoda Life Stage, in situ reporter) PMID:23539137
- ins-8 (INSulin related): (Nematoda Life Stage, in situ reporter) PMID:23539137
- ins-9 (INSulin related): (Nematoda Life Stage, in situ reporter) PMID:23539137
- inx-3 (Innexin-3): (Nematoda Life Stage, immunohistochemistry) PMID:12679112
- itsn-1 (Intersectin-1;SH3 domain-containing protein): (Nematoda Life Stage, in situ reporter) PMID:18298590
- kgb-1 (GLH-binding kinase 1): (Nematoda Life Stage, in situ reporter) PMID:30401765; (all stages Ce, in situ reporter) PMID:30291110
- kin-20 (Casein kinase I isoform delta): (L2 larva Ce, in situ reporter) PMID:31910362
- lgc-35 (Gamma-aminobutyric acid receptor subunit beta): (Nematoda Life Stage, in situ reporter) PMID:25673867
- lnp-1 (Endoplasmic reticulum junction formation protein lunapark;Endoplasmic reticulum junction formation protein lunapark-1): (Nematoda Life Stage, in situ reporter) PMID:18279315
- mab-5 (Homeobox protein mab-5): (Nematoda Life Stage, immunohistochemistry) PMID:8103754
- madd-4 (Protein madd-4): (Nematoda Life Stage, in situ reporter) PMID:22014523
- madf-10 (MADF domain-containing protein): (Nematoda Life Stage, in situ reporter) PMID:18284693
- mau-2 (Maternal uncoordinated protein 2): (Nematoda Life Stage, northern) PMID:15539489
- mbl-1 (Muscleblind-like protein): (Nematoda Life Stage, in situ reporter) PMID:22314215
- mir-57 (ncRNA): (Nematoda Life Stage, in situ reporter) PMID:29481550
- molo-1 (MOLO1 domain-containing protein): (Nematoda Life Stage, in situ reporter) PMID:22922783
- ncs-2 (Neuronal calcium sensor 2): (Nematoda Life Stage, in situ reporter) PMID:34549172
- nep-21 (Neprilysin-2;Neprilysin-21): (Nematoda Life Stage, in situ reporter) PMID:34549172
- nhr-22 (Nuclear hormone receptor family member nhr-22): (Nematoda Life Stage, in situ reporter) PMID:10545240
- nhr-62 (NR LBD domain-containing protein;Nuclear hormone receptor family member nhr-62): (Nematoda Life Stage, in situ reporter) PMID:23935515
- nipi-3 (Protein nipi-3): (Nematoda Life Stage, in situ reporter) PMID:18394898
- nmgp-1 (Neuronal Membrane GlycoProtein): (adult hermaphrodite Ce, in situ reporter) PMID:34816431
- npr-1 (Neuropeptide receptor npr-1): (Nematoda Life Stage, in situ reporter) PMID:19349961
- npr-29 (putative G-protein coupled receptor npr-29): (Nematoda Life Stage, in situ reporter) PMID:34549172
- nra-2 (Nicalin): (Nematoda Life Stage, in situ reporter) PMID:19609303
- nra-4 (Nicotinic receptor-associated protein 4): (Nematoda Life Stage, in situ reporter) PMID:19609303
- otub-1 (Ubiquitin thioesterase otubain-like): (Nematoda Life Stage, in situ reporter) PMID:21611156
- phaf-1 (PHAF1 protein T01G9.2): (adult Ce, in situ reporter) PMID:38869949
- ppm-2 (putative protein phosphatase 2C T23F11.1): (Nematoda Life Stage, in situ reporter) PMID:24810406
- rap-2 (small monomeric GTPase): (Nematoda Life Stage, in situ reporter) PMID:30063210
- rib-1 (Exostosin-1 homolog): (Nematoda Life Stage, in situ reporter) PMID:28068429
- sdn-1 (Syndecan;putative syndecan): (Nematoda Life Stage, in situ reporter) PMID:28576860
- shl-1 (BTB domain-containing protein): (Nematoda Life Stage, in situ reporter) PMID:16899454
- slo-2 (RCK N-terminal domain-containing protein): (Nematoda Life Stage, in situ reporter) PMID:10903569
- srd-4 (G protein-coupled receptor): (Nematoda Life Stage, in situ reporter) PMID:29293491
- trp-1 (Transient receptor ion channel domain-containing protein;Transient-receptor-potential-like protein): (Nematoda Life Stage, in situ reporter) PMID:9334401
- twk-2 (Potassium channel domain-containing protein): (Nematoda Life Stage, in situ reporter) PMID:35482723
- twk-30 (Fibronectin type-III domain-containing protein): (Nematoda Life Stage, in situ reporter) PMID:11301195
- twk-40 (Potassium channel domain-containing protein): (Nematoda Life Stage, in situ reporter) PMID:35482723; (Nematoda Life Stage, in situ reporter) PMID:38957449
- uev-1 (Ubiquitin-conjugating enzyme E2 ): (Nematoda Life Stage, in situ reporter) PMID:21179194
- unc-108 (Ras-related protein Rab-2): (Nematoda Life Stage, immunohistochemistry) PMID:19797081
- unc-3 (Transcription factor unc-3): (adult Ce, immunohistochemistry) PMID:18817768
- unc-5 (Netrin receptor unc-5): (Nematoda Life Stage, in situ reporter) PMID:12435363
- unc-53 (Adapter protein unc-53;Calponin-homology (CH) domain-containing protein): (Nematoda Life Stage, in situ reporter) PMID:12091307
- unc-58 (Potassium channel domain-containing protein;Uncoordinated protein 58): (Nematoda Life Stage, in situ reporter) PMID:11301195
- unc-63 (Acetylcholine receptor subunit alpha-type unc-63): (Nematoda Life Stage, in situ reporter) PMID:16672334
- unc-80 (Protein unc-80): (Nematoda Life Stage, in situ reporter) PMID:35482723
- zyg-8 (Serine/threonine-protein kinase zyg-8): (Nematoda Life Stage, immunohistochemistry) PMID:22956537

Structure: motor neuron
neuron making synapse on an effector (muscle, gland).
Identifier: WBbt:0005409
Parent terms: is a neuron
Child terms with annotated genes: MI neuron (38); pharyngeal motor neuron (113); AVL (39); RID (58); PVZ (2); PDB (31); PDA (46); DVB (53); DD neuron (102); DB neuron (90); DA neuron (109); VD neuron (91); VC neuron (76); CP neuron (14); AS neuron (63); VB neuron (86); VA neuron (96); HSN (155); CA neuron (4); SPC (11); SPD (7); PVN (31); head motor neuron (240)
